hsa-miR-4440
Homo sapiens, Enrichr library TargetScan microRNA 2017

Set type: predicted targets of a microRNA
Resource: http://www.targetscan.org/

Genes (418):
ABCA3, ABTB2, ACAT1, ACOXL, ADAMTS8, ADAP1, ADARB1, ADARB2, ADCY9, ADRA1A, AFAP1, AGPAT4, AKIRIN1, AKR1C4, AKT1S1, ALDH5A1, ALPI, ANGPTL4, ANO7, APBA1, APOBEC3D, APOD, APOL3, ARHGAP18, ARHGAP26,
ARHGAP32, ARHGEF26, ATCAY, ATG16L2, ATMIN, ATP2A3, ATP5MF, ATP6AP1, ATP6V0A2, BAIAP3, BCL2, BCL2L13, BHLHE41, BID, BRD3, BRD8, BRSK1, BRWD1, C12orf75, C1orf116, C3orf62, CACNA1A, CACNA1C, CADPS2, CAPN6,
CARS2, CBFA2T2, CC2D1B, CCDC174, CCDC191, CCDC69, CCM2L, CCN1, CCN4, CCNK, CD200, CD209, CDC50B, CDCA4, CDK18, CELF3, CHST3, CHST4, CHUK, CIT, CLCN1, CLDN8, CLEC16A, CLIC4, CLRN1,
CLYBL, CNGA2, CNTN2, COL1A1, COMMD5, CORO2B, CPT1A, CRTC1, CSDC2, CTNNA1, CXCL12, CYCSP5, CYFIP2, CYP11B1, CYP11B2, CYP4A11, CYP4F11, CYP4F2, CYP4F3, DAB1, DAG1, DBH, DDX3X, DDX51, DENR,
DEPDC5, DHX33, DHX58, DIDO1, DLGAP2, DNAAF9, DNAI2, DNAJB7, DNAJC27, DNAJC3, DNAJC5, DNMT3B, DOP1B, DPP6, DTX3, EBNA1BP2, EFNA5, EFNB2, EHD1, ELAVL3, EML3, EMX2, ERAP1, ERG, ERVFRD-1,
ERVV-1, ERVV-2, EXOC2, EYA4, F8A1, FAAP20, FAF2, FAM131B, FAM167A, FBN3, FBXL18, FBXO46, FGF17, FHL1, FKBP14, FLT4, FOXK1, FOXL1, FOXN3, FSHR, FSTL3, GAGE1, GAS1, GEMIN7, GHRL,
GLTP, GNAT1, GNAZ, GNB4, GOLGA3, GPBP1, GPR26, GPX5, GRB2, GSDMA, GSK3B, GUCA1B, H2AX, H6PD, HECTD3, HMX1, HSD3B7, ICMT, IFNA10, IGF2BP2, IGFBP5, IGSF21, IL6R, IPO9, IQCE,
ISLR2, ISYNA1, ITPKA, ITPR2, JAM3, KATNIP, KCNAB2, KCNC4, KCNE3, KCNJ16, KCNJ2, KCNK10, KCNMB4, KCNN3, KCTD15, KHNYN, KIAA0408, KIF13B, KIF1A, KIF26A, KLF13, KLRC1, KMT2B, KRTAP11-1, KRTAP5-9,
KSR1, LAYN, LCORL, LDLRAD2, LIAT1, LINC02860, LINC03042, LMBR1, LRATD2, LRRC15, LRRC56, LRTOMT, MAPRE2, MARVELD1, MAZ, MCM2, MED22, MGAT4A, MINAR1, MLH3, MMAB, MN1, MPPE1, MS4A2, MSL3,
MSX2, MTCL3, MUC21, MUC22, MVK, MYD88, MYL2, MYRIP, MYT1L, NCAN, NCOA2, NDUFA11, NDUFC2, NELFCD, NIP7, NIPA1, NKD1, NKX2-8, NOM1, NPAS3, NR6A1, NRXN3, NTSR1, NUP188, OAF,
P4HB, PARP11, PATE4, PAX2, PCDHB9, PCGF5, PCYT1B, PDCD6IP, PDE6A, PDE7A, PDGFB, PEAK1, PECAM1, PGAM4, PGGHG, PGM3, PHF21B, PLB1, PLEKHA5, PLEKHA7, PLEKHG2, PLEKHG4B, PLEKHG5, PLXNA1, PML,
PPP1R16B, PPP1R27, PRDM15, PRLR, PRP4K, PRRG1, PRSS22, PTBP1, PVR, RAB11A, RAB15, RAB21, RAB3D, RAB40C, RABGAP1, RAD52, RAD9A, RAP1GAP2, RAPGEF1, RAPH1, RASSF7, RCN1, RGS7BP, RHBDL3, RHOF,
RHOJ, RNF126, RNLS, RPL36A, RPS24, RPTOR, RS1, RWDD2B, S1PR5, SAMD7, SCAI, SCRT2, SDCCAG8, SEC14L3, SEC16A, SEMA3F, SFTPB, SH3KBP1, SHISAL1, SIM2, SLC12A7, SLC12A8, SLC19A1, SLC1A1, SLC25A10,
SLC25A42, SLC25A47, SLC2A3, SLC35F1, SLC41A2, SLC44A2, SLC47A1, SLC6A9, SLFN13, SNX1, SNX29, SORBS3, SOX11, SP140L, SPIRE1, SPOCK1, SPRN, SPTBN1, SRP19, SRRM4, SRSF6, ST6GAL1, STAT5B, SYN3, SYT5,
TAF5L, TAL1, TAOK2, TAPT1, TBC1D15, TBC1D3, TBC1D3B, TBC1D3C, TBC1D3F, TBC1D3G, TBC1D3H, THSD4, TM9SF4, TMEM120B, TMEM143, TMEM150C, TMEM167B, TMEM185A, TNFRSF9, TPD52L2, TRAF1, TRERF1, TRIM26, TRIM68, TRMT9B,
TSKU, TSPAN6, TTC23, TULP3, U2AF2, UBE3B, UBIAD1, UBN2, ULBP2, UMODL1, URB1, USP13, USP24, VAMP2, VANGL1, VEZF1, WDR33, WDR81, WIPI1, WRNIP1, WTIP, XPO6, YAF2, YWHAG, ZC2HC1A,
ZC3HAV1L, ZCCHC24, ZCCHC4, ZDHHC1, ZDHHC16, ZFAND3, ZKSCAN8, ZNF506, ZNF555, ZNF578, ZNF710, ZNF737, ZNF783, ZNF784, ZNF785, ZNF830, ZNF862, ZSCAN30
